Set: r9 portion of ambiguous motor nucleus (postmigratory)
Species: Mus musculus
Database: Enrichr library Allen Brain Atlas
Set type: genes expressed above or below the brain average in a brain structure
Resource: http://www.brain-map.org/

Up-regulated or higher (301):
Gsdmd, Cbx1, Stbd1, Tas1r3, Krt13, Nr1h3, Or2c1, CMTM2, Arl6ip6, Il21, Mat1a, Snx8, Klhl21, Irx2, Dynlt2b, Sdr16c5, Rnf213, Eras, Ywhaz, Tap1, Zmat1, P2rx3, Psmb9, Sema4d, C18ORF21,
Rhof, Tmc3, Btc, Fgf21, Dnmt3a, Hars1, Ehmt1, Caskin2, Scfd1, Gba2, Erbin, Zfp511, Wnt1, Cspg4, C9ORF173, Pfn3, Pcyox1l, Marveld2, Slc4a9, Eif5b, Grpel2, Mrpl10, Setbp1, Gsc, C4ORF51,
Gucy2d, Timp4, Klhl24, Kpna7, Tat, Sh3bgrl, KIAA0430, Gli2, Kel, Tc2n, ZNF174, Apobr, S100a4, P2ry2, Pdik1l, Zfp128, Pkd1l3, Dcaf15, Chst4, Msh4, Lipe, Btf3l4, Cep192, ZNF519, Papln,
Klrg2, DEFB116, Reg3g, Lmo2, Tnni1, Pinx1, Them5, Bbs7, Mos, Ubxn11, Myo1g, Cdkl4, Nfe2l2, Aqp9, Hoxc10, Mtif3, Tmem80, Rin3, Ghrh, Capn1, Rfc1, Dnhd1, Mia2, C21ORF91, Xkr9,
Slc24a1, Tmed6, Cd22, Aaas, Lsm1, Wdr81, Popdc3, Rin2, Pigx, Nt5dc1, Gpr108, Ugt8a, Naaladl1, LOC101928991, C3, Adam9, Dand5, Tmem231, C11ORF70, ZNF446, Agps, Dlgap5, Xcr1, Qtrt2, Tmprss5,
Akap7, C10ORF128, Chpf, Tnfrsf13c, Mmp15, Ghrl, Zfp24, Dlx2, Foxi1, Ccr5, Nuak1, Herc6, Rrp12, C7ORF31, Ca3, Sema4a, Tlr1, Septin14, Tsen54, Sult6b1, Cd68, Pnck, Arpc1b, Top2a, Ubqln2,
Tm2d1, Tgm4, Gpr22, Ppp1r3a, Siah3, Chrna10, Aspg, Isg20, ZNF502, Galr2, Oas1b, Gnpda1, Txlng, Gmnn, Tas1r1, Nbeal2, Ccdc68, OR11A1, Pdilt, Mrc1, Wdfy4, Unc5b, Apobec4, Prss37, Sec16b,
Hjv, Acrbp, Lysmd1, Bcl9l, Bdkrb2, Ehmt2, Prkdc, ZNF444, Lrrc69, Kcnip1, Aanat, Myh13, Rab32, Lmln, Fbxo5, Camsap1, Tbc1d2, C5ORF63, Pms1, Sfr1, E4f1, Ly75, Psapl1, Etv3, Nol7,
Pdlim2, Nod1, Slc11a2, Mrps35, CALML5, Il7, Itpr3, Anapc1, Cpne1, Rsbn1l, Ankrd33, Syt4, Tnni3, Itgax, Prss41, Adamts5, Arl5b, Utp6, Sox13, Dcn, Commd8, Ptk6, Pls1, Amn, Greb1,
Pilra, Fam169a, Hmgcll1, Pik3cg, TAS2R1, Plcd1, Hmx1, Cd79b, Eif4b, B3gnt8, Wnt8b, Msh2, C20ORF195, Hspb3, Cdx2, Kat2b, Sgca, Acacb, Adamts3, Col6a6, TP53BP2, Cyp2r1, Nrf1, Dock8, ZNF420,
Rarres1, Uros, Itgae, Asb6, Neurog3, Elovl2, Nod2, Myc, Sit1, Olig3, ZNF559-ZNF177, Or13g1, Mrap2, Bcar1, Zbtb41, Tek, Tasp1, Rwdd4a, Rnf168, Tlr2, Fance, Tceal7, Spata9, Ninj1, Il1rl1,
Acr, Zdhhc6, Cyp26b1, Mepe, Or10v1, Trappc2l, Tmprss3, Stil, Il12rb1, Il21r, Rgsl1, Cfap52, Itgb5, Plaat3, Ffar2, C11ORF73, Vac14, Cblif, Prrg2, Anxa10, Plk4, Adad1, Pdzd7, Nrg2, Wnt10b,
Il15ra

Down-regulated or lower (300):
B3galt4, Sh3kbp1, Ranbp1, Ripk3, Mark4, Rnf141, Whr1, Cyp11a1, Tmed5, Usp4, Morc4, Cnot10, Dnajc4, Setdb1, Coq8a, Clp1, Dppa2, Eif2b1, C1ORF174, Gdf2, Kcng2, Or9a2, Higd1b, Slc38a10, Unc93a,
Slc30a1, Samd5, Ifnk, Zfp28, Apob, Gtf2h5, Ncln, Or51i2, Fam76a, Ddx3x, Ramp2, Glt6d1, Armcx3, Cyp17a1, Rnh1, Chchd5, Psmc3ip, Atp6v0d1, Entpd5, CXORF66, Nedd1, Chst3, Stat6, Prdx6, Eapp,
Rnase1, Cul7, Ppp1r11, Slc25a42, Pdp2, Pmm2, Nudt22, Tmem164, Eef1g, Eif3l, Ap4m1, Prss57, Npnt, Acrv1, Ergic1, Soat1, Hnmt, Agxt, Lag3, Utp15, Arhgef6, Otc, Arih2, Otud4, Bex4,
Ncoa3, Hspb6, Fam174a, Mast3, Ext2, Pigc, Corin, SERPINB4, Casp7, Nagpa, Fcgr2b, Mnd1, Ndel1, Slc39a1, Tmem129, Ndufs4, Spopl, Nr3c2, Nlgn3, Banf2, Hsp90aa1, Rln1, Fndc8, Rars2, Adamtsl1,
C19ORF52, Nrarp, Angptl1, Ring1, Qrfpr, Thsd1, Lyplal1, Tcp11l2, Nadsyn1, Arhgef5, LOC101928761, Ednrb, Cldn19, Nme7, Rbbp7, Spata2, Npr2, Dipk1c, KIAA1467, Chrac1, Tmcc1, Megf6, Tmem175, Appl2, Spam1,
ZNF7, Phf13, Trim7, Vrk1, Cwf19l1, Mrgprg, A3galt2, Glipr2, Prdm9, Arid4a, Pcdh1, Tfcp2l1, Bcl7a, Rfwd3, Pprc1, Clcf1, Tnfrsf8, Aldh6a1, Fuca1, Rpgr, Arfgap2, Farp2, Atp6v1f, Sybu, Foxn2,
Wdr17, Tdrd5, Ppp2r3a, ZNF397, Arl13a, Or10w1, Ddx20, Xylt2, Skap2, Gpr142, Lefty2, Gtf2e1, Galc, Rtl6, CYP4F22, Rarg, Pou5f1, Adnp2, Tfap2d, Slc5a9, Oxnad1, Cd53, Dvl1, Mettl8, Dgka,
Rsbn1, Il1rapl1, Rbm18, Tafa2, Sema3g, Elf1, Maf1, Nus1, Tlr3, Srpx2, Sack1c, Surf6, Ier3ip1, Setx, Pf4, Shisa2, Lyzl4, Adgrd1, Adarb2, Klf15, Uap1l1, Arhgap42, Zfp3, Armc10, Ptges2,
Wrnip1, Exosc10, Sidt2, OR5J2, Slc27a3, Edn1, OR4C45, Cnga2, Inha, Ccn5, Tsnax, Fbxl14, Ly6g6c, Fshr, Zfp551, ZNF236, Antxr1, Lect2, Gtpbp10, Erg, Ppp1r42, Zfp92, Mcfd2, Arr3, Zbtb33,
Ankrd23, Rhoh, Crip1, AKR1C4, Srp68, Fah, Kdm4b, Kcnk9, Trim55, Ngrn, Amigo3, Cnpy4, Amt, C5ORF46, Mpv17l2, Ccdc28a, Arl6ip5, Kbtbd2, Chst14, Arl2bp, Dctpp1, Dcaf13, Garin1b, Tceanc, MRGPRX4,
Apip, Chd3, Golga2, Zcchc9, Ero1a, Cdkn2a, Smc1b, Eif5a, Nectin2, Rassf10, Eno4, Ythdf3, Nos2, Mthfr, C1ORF43, Tmem245, Lrrc14b, Ucn3, Mis12, Snx30, Ptpdc1, Ccdc117, Cilk1, Mdm4, Dnm2,
Sp3, Camsap2, Slc25a23, Gabra1, Flad1, Gli3, Zfp239, Glmn, Pnliprp2, Stk38, Lbr, Nr2c2, Map4k1, Tmem212, Kif2c, Ift38, Rpp40, Fcf1, Derl2, Mical1, Tfap2c, Zfp207, Klhl31, Prss33, Rpl31
